Transcription factor: CEBPA (CCAAT enhancer binding protein alpha) (part 2 of 8)
Species: Homo sapiens
Database: UniBind robust binding sites
Method: ChIP-seq peaks with a well-placed motif match, within 1000 bases of a transcription start site; from most of the collection's experiments

Genes with a site, most supported first, continued:
RETREG1-AS1, TMEM183AP2, OSMR, ENSG00000249740, ENSG00000177738, MOCS2, MOCS2-DT, IL31RA, SREK1, AC025442.1, LOC101928924, HSD17B4, LOC102467226, RNU6-752P, UBE2B, ENSG00000273345, TMCO6, RNA5SP196, LINC01485, HK3, ENSG00000253698, SERPINB1, CSNK2B, GPANK1, CLIC1,
BAK1, TBC1D22B, TMEM217, TMEM217B, TDRG1, LINC00951, SPATS1, TRAM2, TRAM2-AS1, ENSG00000227706, AL713998.4, CDC50A, RNU6-653P, CDK19, RNA5SP217, EPB41L2, AL023581.1, ENSG00000236591, MIR3692, IGF2R, LINC03014, LINC03015, TAX1BP1, TAX1BP1-AS1, ENSG00000226468,
ENSG00000290087, OGDH, TYW1B, NSUN5, FBXL13, ARMC10, ENSG00000234927, CYREN, GALNT11, AC100861.2, BNIP3L, DPYSL2, FBXO16, AC013701.2, LINC00968, AC022182.1, ASPH, LOC105375878, UQCRB, ZHX2, ENSG00000272384, SLC45A4, RN7SL592P, ENSG00000228132, ENSG00000256966,
NINJ1, FBP1, CDC14B, RNF20, PGAP4, TMEM38B, RGS3, LOC107987014, FPGS, RNU6ATAC, MAGT1, MOSPD1, ENSG00000232208, DISP3, LINC02766, ARHGEF10L, PLA2G2C, AL109936.2, RHCE, MACO1, GPATCH3, LINC01778, CDCA8, SMAP2, RNU5E-6P,
ENSG00000230863, AL353651.1, GBP3, MYBPHL, PTPN22, RNVU1-19, AC253572.2, LINC00869, MRPS21, LOC124900449, ENSG00000286005, SLAMF7, MR1, TSEN15, PDC-AS1, ENSG00000223396, ACTG1P25, ENSG00000291234, GOLT1A, RHEX, AC244034.2, LINC02608, ENSG00000236292, TGFB2, ENSG00000232480,
AL360093.1, AC138393.3, LIN9, H2BC27P, LINC00184, TBCE, LINC01139, AL359551.1, KMO, WDR37, RN7SL63P, RNU6-193P, ENSG00000226659, PI4K2A, ENSG00000271343, RHOG, ZNF215, ENSG00000254791, CALCB, BBOX1, BDNF, AL133330.1, SLC39A13, ENSG00000255265, MS4A4A,
SLC22A25, ENSG00000256847, AP003068.1, ENSG00000278050, ENSG00000278144, ENSG00000289259, ENSG00000250105, C11orf86, ENSG00000179038, RPS6KB2, STARD10, PAK1, AP003680.1, RAB30, RAB30-DT, FZD4, FZD4-DT, ENSG00000280167, CARD16, ENSG00000255221, ENSG00000290797, ENSG00000254638, JAML, CHEK1, ENSG00000288907,
CCND2, ENSG00000285901, GAPDH, LRRC23, ENSG00000288954, IRAG2, AC022509.4, AC009509.2, DRC2, RPL32P27, HIGD1C, SP1, PCBP2, RNU6-950P, BLOC1S1, ENSG00000258311, XPOT, AC078962.3, HMGA2-AS1, TSPAN8, FAABTP, ENSG00000258026, ENSG00000258224, LINC01619, POLR3B,
MIR4496, SH2B3, PTPN11, ENSG00000279001, P2RX4, ENSG00000257097, ENSG00000280138, RNU6-1017P, GJB2, SPATA13-AS1, ENSG00000273628, LINC00297, LINC00563, AL353660.1, RN7SL189P, DHRS4-AS1, GMPR2, NEDD8, NEDD8-MDP1, ZBTB25, ZBTB1, PROX2, AL049775.2, AL049775.3, SPATA7,
NIPA2, TGM5, TEX9, TCF12, THAP10, LRRC49, TBC1D2B, SH2D7, LOC105370921, ENSG00000259416, POLG, POLG-DT, PLIN1, SLCO3A1, ENSG00000258895, ENSG00000259702, FAM234A, RNU1-125P, UBALD1, CCNYL7, LOC100421173, AC109462.1, KATNB1, NUDT7, AC009063.1,
MAP1LC3B, APRT, ENSG00000277108, SREBF1, LINC03146, ENSG00000286030, CCL3, CACNB1, KRT23, LSM12, AC068234.3, ENSG00000249176, ABCC3, KCNJ2, SUMO2, ENSG00000267518, LDLRAD4, RIOK3, AC090772.1, LINC01915, SKA1, ENSG00000289724, ENSG00000278971, ENSG00000266256, PRTN3,
ZBTB7A, AC020934.2, CALR, CYP4F3, ENSG00000289333, ENSG00000279977, RPL18A, GATAD2A, LINC02987, PAF1, MED29, CCNP, ENSG00000279407, LOC124904731, RPL9P33, OSCAR, FCAR, ENSG00000267265, EPS8L1, KMT5C, AC020922.4, A1BG-AS1, LOC100507562, ENSG00000227028, RNU6-634P,
LINC01800, SUCLG1, ENSG00000289076, IL18RAP, SLC67A2, AMANZI, TEX41, UBE2V1P6, GORASP2, ENSG00000289413, HOXD11, PJVK, AC007879.3, AC083900.1, EFHD1, SDCBP2, SDCBP2-AS1, AL031668.2, OSER1-DT, PLTP, NCOA5, ENSG00000215440, CTSZ, AJ009632.2, ENSG00000237138,
IFNAR1, ENSG00000289238, RN7SL678P, PTTG1IP, ZNRF3, Z82244.1, MB, SREBF2, RNU6-1161P, Z95331.1, AL022328.1, ENSG00000288831, THUMPD3-AS1, CIDECP1, UBE2E2, ENSG00000287774, PDCD6IP, PDCD6IP-DT, ENSG00000289169, AC006059.4, CCR2, MAP4, ATP6V1A, AC026347.1, RPL21P43,
LOC107986163, NMRAL2P, EXOC1-AS1, TMPRSS11D, UGT2A2, CXCL11, MANBA, ENSG00000243280, WWC2, WWC2-AS2, AHRR, LINC02212, RETREG1, LINC02218, AC026433.1, ENSG00000250767, SLC1A3, RPL37, PRELID3BP4, ANXA2R, AC010273.2, ENSG00000287180, LOC105379100, NREP, ARL14EPL,
AFAP1L1, CSNK1A1, AC025437.3, LINC01411, ENSG00000285219, SLC17A2, H4C3, C2, ENSG00000244255, USP49, BYSL, MED20, ENSG00000288721, OGFRL1, TENT5A, AL360157.1, CEP162, UBE2J1, ATG5, SNX3, ENSG00000286562, GTF3C6, LINC02541, ENSG00000228624, Z84486.1,
AIG1, ENSG00000289851, PPIL4, ARID1B, PACRG, PRKN, LOC101929297, AC092428.1, POLR1F, ENSG00000230658, KLHL7, CPVL, AC018645.3, ENSG00000281332, UBE2D4, AC020743.3, LINC03006, ENSG00000272693, ENSG00000232546, TYW1, POM121, AC211476.2, CD36, DMTF1, DMTF1-AS1,
LINC02932, BRAF, SSBP1, WEE2-AS1, AF067845.5, RHOBTB2, PNMA2, AC124067.4, NSD3, RNU6ATAC32P, RNU6-1213P, ENSG00000254181, RUNX1T1, TMEM67, UQCRB-AS1, ENSG00000253320, MAL2, RNU6-442P, ZNF7, BRD10, MIR4665, LURAP1L-AS1, TZMP1, TOPORS, ENSG00000288684,
RPS11P4, TMC1, ENSG00000235298, AGTPBP1, AL161729.2, LOC158434, ENSG00000270332, FXNP2, NIBAN2, AL356481.2, ENSG00000204055, HADHBP1, GPR82, RP2, NDUFB11, RBM10, ENSG00000224556, RNF113A, NDUFA1, CUL4B, DKC1, LINC01409, LINC02606, RN7SL165P, ENSG00000289576,
ENSG00000225142, SPATA6, ENSG00000233203, RNU4-88P, DNAI3, GBP2, GBP1P1, RNU6-970P, S1PR1, TMIGD3, ADORA3, AL390242.1, TRIM33, LOC105378933, AL139420.2, ENSG00000203855, RNVU1-23, ZNF687, ZNF687-AS1, HRNR, CD1D, RPS13P1, POGK, CEP350, AL390718.1,
ENSG00000226570, NCF2, NFASC, FCAMR, ENSG00000237980, ENSG00000221571, AL359979.1, ENSG00000258082, CNST, SFMBT2, ENSG00000278982, ENSG00000279575, ENSG00000230322, RNU6-88P, OLAH, ENSG00000233318, EPC1, ENSG00000233825, ENSG00000272387, ZNF22-AS1, ZNF22, HNRNPH3, PBLD, HK1, DDIT4,
SNX19P4, WAPL, WAPL-DT, ANKRD22, IFIT3, AL138759.1, KCNIP2-AS1, GPAM, LINC02870, ENSG00000279672, ENSG00000290651, DENND5A, RN7SKP50, CAT, ENSG00000246250, OR5B21, ENSG00000255331, MS4A6A, AP000753.1, COX8A, ENSG00000256100, CDC42BPG, RBM4, KMT5B, AP000879.2,
ART2BP, WNT11, LINC02757, NARS2, SLC36A4, TAF1D, BKGD, ENSG00000284057, CCDC82, JRKL, ENSG00000287245, IL10RA, MIR4493, TIRAP, PYROXD1, PPFIBP1, CCDC91, AC022364.1, IGFBP6, ENSG00000257808, RASSF9, ENSG00000279925, ZNF268, ENSG00000233780, NUP58,
AL590787.1, ENSG00000235115, SLC46A3, N4BP2L2, RFXAP, AL161714.1, CBY2, LINC01198, HNRNPC, THTPA, NRL, GEMIN2, CDKL1, AL359397.1, PSEN1, AC013652.2, RPS13P8, RAB27A, AC018926.2, BNIP2, ENSG00000259238, USP3, MIR4312, CELF6, ENSG00000201510,
IDH3A, BCL2A1, LINC01585, PRC1, ENSG00000258741, AC131649.1, ENSG00000260430, AC127459.1, NFATC3, ENSG00000260914, ENSG00000279732, LINC02139, RNU1-103P, LOC101927727, KDM6B, SNHG29, RPS7P1, MSL1, KRT36, RNU7-97P, COASY, ENSG00000267340, NBR1, ENSG00000267002, KANSL1,
KANSL1-AS1, KPNB1, KPNB1-DT, LPO, LOC124904154, LRRC37A3, MAP2K6, UNC13D, ZACN, TIMP2, CBX3P2, OSBPL1A, HRH4, MIR5583-1, MIR5583-2, ME2, RNU6-142P, MIR6789, PLEKHJ1, SF3A2, ADGRE1, HACL2, MAST3, YIF1B, ECH1,
PRX, ENSG00000268997, LMTK3, PPP1R15A, FCGRT, AP2A1, POLD1, FPR1, ZNF616, RRM2, RPS13P4, LOC100505774, PPP1CB, TRMT61B, MEMO1, ZFP36L2, LINC01126, AC010883.1, ENSG00000235369, DYSF, ENSG00000271536, ST3GAL5, RPL31, AC016738.1, AC016745.2,
TSN, RBM43, METAP1D, PRKRA, ENSG00000234663, SNORD70, Vault, KLF7, MIR7845, AC098820.3, HDAC4, HDAC4-AS1, TRIB3, CDS2, PCNA, AL050403.2, ENSG00000236542, TCFL5, ENSG00000226054, MORC3, ENSG00000237835, IL17RA, ENSG00000289888, SUN2, TMA7B,
TNRC6B, LOC124906209, ENSG00000287964, ZNF385D-AS1, RPL31P18, ZBTB47, ENSG00000230084, ENSG00000280173, HYAL3, NAA80, ABHD6, HGD, RNA5SP139, LRRC78P, AADACP1, MISO1, RARRES1, LOC100287290, RNU6-315P, PLA2G10P1, PARL, MAGEF1, ENSG00000233058, TFRC, ENSG00000251148,
SLC75A1, ENSG00000249673, ENSG00000288073, ENSG00000280015, LOC101927237, ENSG00000249763, LIN54, ENSG00000250202, ENSG00000248019, ENSG00000251309, BDH2, DKK2, MARCHF1, FBXO8, CEP44, CCT5, ATPSCKMT, LINC02217, AMACR, ENSG00000289791, RAD1, SELENOP, MIR449B, KIF2A, IPO11,
ENSG00000271714, ENSG00000249372, RNU6-448P, ARRDC3, ENSG00000224032, FEM1C, ENSG00000250891, CSNK1G3, ENSG00000288766, LYRM7, LOC107986453, RNU4-14P, CSF1R, CD74, IRGM, ENSG00000249738, LINC02159, NHP2, ENSG00000289726, SERPINB9, NQO2, NQO2-AS1, TMEM14C, SMIM13, PHACTR1,
AL160400.1, H2AC7, H2BC7, ENSG00000282988, LST1, LINC01276, BEND6, ZC3H11C, RWDD1, ENSG00000289304, LOC124901407, ENSG00000218499, LOC100129844, SF3B5, PPP1R14C, AC072054.1, AC004948.1, RNU6-534P, NPSR1-AS1, CCM2, ENSG00000289251, ENSG00000225507, STX1A, CCL26, GNAI1,
AC073842.1, ENSG00000289690, ENSG00000289691, ENSG00000280004, LOC128031837, ENSG00000288640, GPR85, ENSG00000004866, POT1, ENSG00000224897, MIR3654, RN7SKP223, TRBV7-3, CLCN1, ENSG00000214035, ENSG00000233038, INTS9, HMBOX1, AC087623.3, CHCHD7, ENSG00000253555, YTHDF3, ENSG00000270673, RIPK2, PARAIL,
OTUD6B, OTUD6B-AS1, MTDH, AP002982.2, AC016405.2, RNU6-628P, NDUFB9, TATDN1, RNU4-25P, ENSG00000278275, MIR1206, DENND3-AS1, RANBP6, UHRF2, RFK, ENSG00000289031, PCAT7, ENSG00000228143, PTBP3, ENSG00000230185, AL138895.1, MOSPD2, FANCB, LOC101928389, KDM6A,
GRIPAP1, SATL1, ZNF711, DANT2, RHOXF1P1, ENSG00000101883, MCTS1, CETN2, NSDHL, ENSG00000290385, MTND2P28, MTND1P23, DNAJC11, SLC2A5, AL354956.1, RNA5SP41, ZBTB40, SYF2, AL031432.4, PAQR7, MIR30E, ELAVL4, DHCR24, LOC101926907, LOC101926964,
LOC124904808, LINC01140, PSRC1, ENSG00000163156, MIR554, RPL34P5, IL6R-AS1, GBA1LP, CD1C, PYHIN1, RPS23P9, UQCRBP2, UAP1, PBX1, DARS2, CENPL, AXDND1, RPS24P5, AL136987.1, ENSG00000228067, AC092803.1, AC092803.4, ENSG00000229016, LOC124900455, AL513314.2,
ENSG00000228044, LINC01348, RBM34, ENSG00000289114, RYR2, GCSAML, LINC00705, LINC02642, LOC105376429, CDNF, HSPA14, MSANTD7, ENSG00000235020, NSUN6, ANK3, DNA2, ENSG00000229097, MICU1, BMS1P4, ADK, KCNMA1-AS1, ENSG00000232229, HTR7, ENSG00000224851, TM9SF3,
NOLC1, AC005383.1, PSTK, RNH1, OR52J3, TRIM22, OR52L2P, SBF2, ENSG00000255400, PRMT3, ENSG00000255300, TSPAN18-AS1, ENSG00000279246, CHKA, ENSG00000255236, PGM2L1, AP001372.1, AP001085.1, MIR548AL, THAP12, GVQW3, ENSG00000278953, AP000943.1, ENSG00000255666, POGLUT3,
ARHGAP20, HOATZ, UBE4A, ENSG00000255422, ABCG4, SORL1, SENCR, NFRKB, ADAMTS15, SLC6A12, ENSG00000289832, U47924.3, CLEC4E, STYK1, DUSP16, EPS8, FAR2-AS1, LINC00941, KIF21A, SLC11A2, NR4A1, EIF4B, GLS2, ENSG00000285528, SDR9C7,
AC079598.1, HSP90B1, WASHC4, RNU7-169P, PPP1CC, ALDH2, MAP1LC3B2, CLIP1, ENSG00000250091, AC079949.3, URAD, RN7SL272P, ALG5, EXOSC8, ENSG00000273612, MIR548X2, RPL21P109, KLF5, TRAJ54, TRAJ53, AL135999.3, DCAF11, AP4S1, FANCM, AC004817.2,
RNU4ATAC14P, AF107885.2, LINC02288, ENSG00000258605, LINC02321, ENSG00000258793, LINC02914, RNU1-47P, ENSG00000270591, ENSG00000229092, AC013356.3, CHST14, INO80, MFAP1, ENSG00000259557, ENSG00000239465, MIR4512, PSTPIP1, SEC11A, UNKL, TBC1D24, ATP6V0C, ENSG00000259784, LOC124900372, TIGD7,
ZNF75A, PAM16, C16orf89, AF001550.1, IGSF6, NSMCE1, NSMCE1-DT, APOBR, LOC112694756, AC007728.3, CHD9NB, AC092140.1, USB1, GOT2, ENSG00000245768, TSNAXIP1, RANBP10, ENSG00000262962, ENSG00000291051, DOC2B, SLC43A2, SERPINF1, ENSG00000279340, TMEM102, DRC3,
TOM1L2, LOC101927018, RNU6-990P, ENSG00000267321, AP2B1, AC015849.3, IFI35, SP2, ENSG00000264920, AC004584.3, APPBP2, ENSG00000259349, CYB561, ABCA8, ENSG00000267653, KCNJ2-AS1, AC022211.1, ENSG00000267084, JMJD6, METTL23, BAHCC1, SMCHD1, ENSG00000263460, AP001099.1, ZNF24,
ENSG00000279319, ZBTB7C, CXXC1, ENSG00000267487, CSNK1G2, TJP3, DUS3L, NDUFA11, VMAC, ENSG00000267314, ENSG00000267740, ENSG00000268742, ILF3, SWSAP1, AC024575.1, HOOK2, ENSG00000279044, YJU2B, RFX1, JAK3, ENSG00000269145, ZNF540, ZNF571, AC010605.1, ZNF180,
ENSG00000288773, LOC105372424, AP2S1, NUCB1, TBC1D17, AKT1S1, ZNF606-AS1, AC093904.4, HS1BP3-IT1, LCLAT1, SPAST, PIRAT1, U6, TIA1, PCGF1, IMMT, AC009309.1, VWA3B, REV1, PSD4, HNMT, LRP1B, ENSG00000277444, PKP4-AS1, RN7SL813P,
AGPS, AGPS-DT, AC005540.1, CFLAR-AS1, KANSL1L, AC006994.2, VWC2L, FN1, ENSG00000230695, AC122136.1, SLC11A1, RHBDD1, ENSG00000290086, RNA5SP121, RNU1-93P, SIRPG-AS1, SIRPA, CPXM1, RN7SL555P, AL121890.3, ENSG00000182621, ENSG00000243961, AHCY, ENSG00000199691, YWHAB,
AL008725.1, LOC105372640, OPRL1, RGS19, KRTAP19-7, ENSG00000226543, SLC25A18, DGCR8, LRRC75B, ENSG00000213707, ACO2, SAMM50, ENSG00000289160, MOV10L1, CNTN4, AC022001.2, PPARG, TSEN2, IQSEC1, NR2C2, FGD5-AS1, DPH3, OXNAD1, CLASP2, AC018359.1,
PLCD1, PLXNB1, MIR5193, TUSC2, MAPKAPK3, EOGT, FOXP1, DIMT1P1, RN7SL698P, ACAD9-DT, RYK, MRAS, ENSG00000280399, WWTR1, WWTR1-AS1, ENSG00000241143, P2RY12, ENSG00000239443, SOX2-OT, ZNF721, MAPK10, RAP1GDS1, ENSG00000214559, EXOSC9, SMAD1,
ENSG00000251482, MTRR, FASTKD3, ENSG00000286970, RNA5SP179, ENSG00000289540, MIR449C, ERBIN, PJA2, STARD4, NREP-AS1, ENSG00000249433, TUBAP15, FBN2, ISOC1, SLC22A4, CDC25C, TCERG1, ENSG00000279204, ENSG00000253959, GCNT2, RNF182, H4C6, ZNF391, H2BC15,
H2AC15, TUBB, MICA, ENSG00000288587, ENSG00000256851, ENSG00000225914, CCND3, RNA5SP208, ENSG00000234426, ENSG00000228082, ZBTB24-DT, ENSG00000289925, AL034349.1, TMEM200A, AL355881.1, AHI1, AHI1-DT, LINC01625, RN7SL173P, PHF10, AL354892.1, AL354892.2, LOC285804, AC093627.3, ENSG00000235431,
LOC105375170, LINC02889, RNU7-143P, CYCS, HOXA9, TRGV2, ENSG00000290065, BAZ1B, PHTF2, AKAP9, PMPCB, ORC5, LARP1BP2, MTND5P8, ING3, FSCN3, ENSG00000241573, TSGA13, TPK1, CUL1, AC005229.4, RNY1, GHET1, RPL21P76, RNA5SP251,
AF131216.5, LOC100128993, SLC39A14, CLU, MIR6843, NKX6-3, ENSG00000289921, LINC00293, AC024451.4, UBE2V2, AC113194.1, LINC03133, MIR4470, SBSPON, STAU2, CHMP4C, LINC02849, STK3, RRM2B, ENSG00000246263, LINC03084, EIF3E, LOC101927413, CASC11, ENSG00000253225,
ENSG00000291308, AF235103.3, ENSG00000287287, AL133410.1, TMEM8B, HINT2, LINC01506, DAPK1-IT1, ENSG00000289123, MSANTD3, PTRH1, SH3KBP1, RPGR, TBC1D25, TIMM8A, AC011751.1, NOL9, RERE, DHRS3, ENSG00000288927, IFI6, ENSG00000229388, ENSG00000284543, MIR6732, LOC130932201,
ZFP69B, ZFP69B-DT, HPDL, ZYG11B, TTC22, ENSG00000236341, LINC02777, KANK4, ITGB3BP, EFCAB7, ENSG00000238139, RNA5SP50, ACADM, C1orf52, DPH5, DPH5-DT, AP4B1-AS1, AL365318.1, FCGR1BP, LINC01145, ENSG00000281571, MIR6077, RNVU1-2, RIIAD1, MEF2D,
LINC02772, RGS5-AS1, ENSG00000225122, POU2F1, TIPRL, ENSG00000234604, ENSG00000288139, GORAB, GORAB-AS1, ENSG00000289425, CACYBP, LOC105371622, RGL1, LOC124904471, CFH, ENSG00000289697, CHI3L1, IL19, CD34, LAMB3, HSD11B1, BATF3, ENSG00000289142, LOC101927164, ENSG00000229400,
ENSG00000233018, ARID4B, GGPS1, RNU6-947P, ZNF692, ZNF692-DT, ENSG00000232624, SEPTIN7P9, RASSF4, TMEM72-AS1, AL353801.3, BICC1, SAR1A, ENSG00000278992, AL365273.1, ANKRD2, OGA, ITPRIP, RNU7-50P, ENSG00000230593, LOC124902827, FBXO3, LINC02722, LMO2, NAT10,
DDB2, ZDHHC5, ENSG00000254786, ATG2A, CCDC85B, AP002892.2, ANKRD42-DT, LOC107984377, C11orf65, ENSG00000270423, ARHGEF12, ENSG00000254509, AP000866.6, MIR3649, ITFG2, ITFG2-AS1, ENSG00000258325, VAMP1, NOP2, EMG1, PHB2, ENSG00000290146, ENSG00000255790, ATF7IP, ENSG00000256353,
SOX5-AS1, AC087897.2, RPL21P101, AC009464.1, ENSG00000258352, RDH5, MYO1A, AC026124.2, ENSG00000251301, AC089984.1, ENSG00000258215, MIR3652, SART3, TMEM116, ERP29, SLC8B1, PSMD9, ENSG00000256950, AC069503.4, KMT5A, RILPL2, TOMM6P1, SKA3, MRPL57, ENSG00000279695,
SMIM2-AS1, ENSG00000277831, NUFIP1, GPALPP1, ENSG00000223458, FBXL3, MYCBP2-AS1, OBI1, GPR180, ARGLU1, ENSG00000272274, LINC03082, AL442128.2, LOC101929718, LRP10, LOC105370460, LOC124900346, GCH1, AL139021.1, DHRS7, EVL, PPP2R5C, ENSG00000259088, SLC12A6, ENSG00000175779,
CCDC9B, RAD51, RAD51-AS1, ENSG00000260282, SERINC4, HYPK, SQOR, ENSG00000231169, PPIB, PCLAF, ENSG00000259316, SNAPC5, FEM1B, ENSG00000260657, KIF23, KIF23-AS1, ARIH1, ENSG00000261423, AP3B2, MIR9-3HG, ENSG00000291301, CHSY1, AC106820.4, SNORA3C, NAA60,
ENSG00000263212, AC012178.1, ENSG00000261617, RNU6-196P, MOSMO, AC092119.3, AC009133.4, ENSG00000245694, BBS2, ENSG00000260156, WDR59, AC025280.1, ENSG00000256982, AC090617.2, MIR6864, MIR6865, CYB5D1, NAA38, AURKB, PFAS, ENSG00000280198, AC015849.2, PSMD3, CDC6, ENSG00000267185,
CDK5RAP3, AC015923.1, LLGL2, AC111170.1, ENSG00000265316, RBBP8, AC090912.1, MIR4741, ZNF516-AS1, ATP9B, AC021594.1, CIRBP, AC005339.1, FUT5, GPR108, MIR6791, ENSG00000290427, ICAM3, CDKN2D, TSPAN16, ZNF44, TNPO2, AC008738.1, LOC124904701, ENSG00000213904,
LOC93429, PPP5C, PRMT1, ENSG00000269580, ZNF549, ZNF8-ERVK3-1, ZNF8-DT, ZNF8, ID2, ENSG00000237953, SNORD14, GTF3C2, GTF3C2-AS2, GPN1, CCDC121, CLIP4, SRSF7, GEMIN6, ENSG00000276229, ENSG00000277809, SLC1A4, MTND5P28, AC010976.1, NR4A2, CERS6,
METTL5, CDCA7, RPE, ENSG00000287498, TMBIM1, CTDSP1, AC021016.3, SP140L, LINC00471, FAM110A, CST13P, DYNLRB1, RPN2, TP53RK, ENSG00000271784, PARD6B, LOC105372753, AP001442.1, ENSG00000156273, MRAP-AS1, GART, RCAN1, LINC00160, ERG, AATBC,
SPATC1L, ENSG00000228404, BCL2L13, PEX26, AC016027.1, ENSG00000288683, ENSG00000254240, IGLV3-19, AL020994.1, ENSG00000172912, TYMP, RPL23AP82, BTD, NKIRAS1, NR1D2, RARB, ENSG00000213872, ENSG00000288972, SCN11A, ENSG00000235695, ZNF589, GPX1, RASSF1, ABHD14B, FAM86DP,
LINC02018, ENSG00000242365, RIOX2, CPOX, PHLDB2, UMPS, ENSG00000288713, ENSG00000244286, LOC105374088, AC112484.3, ENSG00000290242, MSL2, SLC25A36, ENSG00000289986, MFSD1, RPL22L1, NLGN1, DNAJC19, EHHADH, MIR5588, UTS2B, LOC124909475, AC139887.1, LOC100533708, CLOCK,
ADGRL3, ENSG00000250030, STATH, MTTP, NFKB1, AF213884.3, PLA2G12A, ELOVL6, INTU, USP38-DT, TMEM184C, ENSG00000251298, PRMT9, LOC102724700, ENSG00000280140, CLCN3, DAP, DAP-DT, SKP2, LMBRD2, RNU6-1190P, ENSG00000248539, PRELID3BP5, PELO, ITGA1,
ANKRD55-AS1, RNA5SP184, RPL35AP14, RPL27AP5, ACOT12, MEF2C-AS1, MIR548P, WDR36, AC008572.1, STARD4-AS1, MARCHF3, ENSG00000230612, RN7SL68P, ENSG00000248493, ENSG00000289970, HAVCR2, UBLCP1, ENSG00000288764, TTC1, RPS15P6, LOC100128059, CLK4, ENSG00000253520, RACK1, ENSG00000219314,
PRL, TDP2, ACOT13, H2BC12, MIR3143, H2AC12, AL021918.3, H2BC16P, H2AC16, SNORA38, ENSG00000289282, ENSG00000291302, ENSG00000196301, HLA-DRB1, ENSG00000219222, PTCHD4, AL353138.1, DOP1A, LINC02532, SCML4, DSE, ROS1, ENSG00000169075, ENSG00000225549, L3MBTL3,
RAET1M, TFB1M, TMEM242, ENSG00000271040, ENSG00000270419, QKI, NUDCD3, ENSG00000289177, GTF2IRD1P1, SRI, DGAT2L7P, RPSAP46, PNPLA8, ENSG00000275054, ENSG00000271537, ENSG00000290816, GIMAP4, RHEB, XRCC2, FDFT1, MTUS1, KCTD9, CDCA2, RNU6-323P, ENSG00000239218,
AC068389.3, ENSG00000255397, ELOC, HNF4G, CA13, ENSG00000258256, LOC101926956, GRHL2, GRHL2-DT, ENSG00000289048, ENSG00000251003, TRMT10BP1, ENSG00000250727, ENSG00000254275, LOC124900268, ENSG00000279766, SCRIB, C8orf33, ENSG00000281769, VLDLR, VLDLR-AS1, NFIB, RPP25L, CREB3, TLN1,
MIR6853, CCIN, MIR6854, FSD1L, AKNA, MIGA2, ENSG00000288759, ENSG00000277577, ENSG00000291306, FTX, ARHGEF6, TKTL1, TEX28, ENSG00000231702, TAS1R1, PER3, ERRFI1, UBE4B, MIIP, FHAD1, RPL22P3, EIF4G3, RAP1GAP, ENSG00000231344, ENSG00000232273,
LINC02811, MFSD2A, MMACHC, CCDC163, ENSG00000227857, AC104170.2, MRPL37, CYB5R5, AL136985.2, ENSG00000238242, SAMD13, MCOLN3, RPL7L1P21, LINC01397, CHI3L2, DENND2D, DCLRE1B, MAB21L3, AC245100.1, ENSG00000284964, AC242842.1, H2BC18, S100A6, CHTOP, ENSG00000271853,
AL162258.2, SLC27A3, TPM3, ARHGEF2, ARHGEF2-AS1, UCK2, TMCO1, DUTP6, LOC100421343, AL353072.2, DDX59, DDX59-AS1, PPP1R12B, SNRPE, PLEKHA6, CD55, PLXNA2, NSL1, TATDN3, RN7SL464P, HHIPL2, FBXO28, LBR, TRIM11, LOC124900442,
ENSG00000289057, ZBTB18, ENSG00000289055, AL645465.1, SMYD3-AS1, ENSG00000252011, RNU6-163P, LOC124906892, CCNY, ENSG00000271335, ZNF33B, LOC105378268, SRGN, VPS26A, NEUROG3, PANK1-AS1, LCOR, PCGF6, ABLIM1, RNF141, AL078612.1, ENSG00000227160, LDLRAD3, AC044839.2, DGKZ,
AMBRA1, DTX4, TMEM138, MIR7155, LINC02723, LRRC51, LRTOMT, NUMA1, RAB6A, AP002770.1, SNORA18, SNORD5, MIR1304, CEP57, ENSG00000255547, ENSG00000255065, MIR4491, CFAP68, FXYD6-AS1, AP001267.4, TRIM29, FYRD1, CCDC77, AC005865.2, ENSG00000291189,
CHD4, DPPA3, RPS20P29, ENSG00000277705, HTR7P1, RASSF8, RASSF8-AS1, ENSG00000252204, PUS7L, IRAK4, TUBA1A, ENSG00000144785, CNPY2, MIR616, AC073530.1, ENSG00000257336, KRR1, BBS10, LINC02453, WASHC3, AC131159.1, BICDL1, AC004263.2, AC069209.1, AC069209.2,
SBNO1, RN7SL166P, AL159978.1, ENSG00000279393, TEX26-AS2, ENSG00000234535, SPART-AS1, SPART, KBTBD6, KBTBD6-DT, RUBCNL, RCBTB2, AL157813.1, ENSG00000289900, LINC00347, RNY3P7, RNA5SP33, ENSG00000235879, LOC107984588, NAXD, NAXD-AS1, TUBGCP3, OR4T1P, OR4K17, RNA5SP382,
CHD8, HOMEZ, PABPN1, GNG2, PPM1A, ENSG00000258689, AC004974.1, TDP1, AL133240.1, INF2, GPR132, FSIP1, LOC105370941, PIGBOS1, POLR2M, TLN2, AC069368.2, RNU5B-1, SMAD3, ENSG00000279235, AC133637.2, RNU6-132P, LOC105370969, RNU6-1186P, RNA5SP402,
CRAMP1, IFT140, TBL3, ENSG00000277602, GFER, ENSG00000262703, KNOP1, IQCK, ENSG00000275908, ENSG00000262587, LCMT1P1, GPT2, TENT4B, ENSG00000260249, MIR138-2, SLC7A6, ENSG00000260537, RNU6-23P, RPS27P26, COG4, SF3B3, TAT-AS1, ENSG00000268804, CYBA, CDT1,
AC087292.1, PELP1, PELP1-DT, ENSG00000262492, LOC105371559, ENSG00000267227, LOC124903940, OLA1P2, TAF15, RARA, AC004231.3, RNA5SP442, DUSP3, CFAP97D1, NMT1, DCAKD, ENSG00000267446, ATP5MC1, MKS1, LOC105371841, TSPOAP1, SMARCD2, TEX2, ENSG00000230258, ENSG00000228007,
SEC14L1, PTPRM, RNMT, MIMS1, IER3IP1, ENSG00000267228, DYM, AC006305.1, AC090337.2, ENSG00000235297, ATP5F1D, GNA15-DT, DAPK3, MCEMP1, ZNF414, ENSG00000196605, ANGPTL6, ECSIT, MIR27A, MIR23A, MIR24-2, TPM4, REX1BD, AC008738.5, UBA2,
LOC124904695, ENSG00000239210, FXYD3, C19orf47, GSK3A, ENSG00000279539, APOC1, GIPR, CCDC61, TMEM160, GRWD1, SCAF1, KLK10, ZNF649, SH3YL1, ACP1, TRIB2, AC009486.2, MYCN, RN7SL602P, LINC02613, PPM1B, ENSG00000273106, ENSG00000285542, AC093702.1,
EHBP1, EXOC6B, AC062037.2, ENSG00000287628, IGKV5-2, RPL5P9, AC012442.2, MIR5590, ZEB2, ENSG00000273537, ENSG00000276706, KIF5C, LINC01931, AC097448.1, LOC100289479, RPL21P31, PLEKHA3, PDE1A, SLC39A10, CLK1, ALS2, AC007679.1, ATP5POP1, ZDBF2, RPSAP27,
LANCL1, USP37, CNOT9, ENSG00000290097, AC084030.1, TWIST2, LOC100289473, PANK2, ENSG00000229539, PRNP, PET117, ENSG00000230492, RNU6-384P, AL110115.2, CBFA2T2, ENSG00000234274, MROH8, PKIG, ZFAS1, SNORD12C, SNORD12B, ENSG00000274760, AL161937.1, LINC01275, HSPA13,
SNORA80A, HLCS, MX2, ZNF295-AS1, AP001046.1, IGLV6-57, MORC2, MIEF1, SLC25A17, PACSIN2, LINC00229, ENSG00000214727, NCAPH2, LMF2, CRELD1, COLQ, GPD1L, ENSG00000230757, ZNF445, QRICH1, RNF123, MST1, COX6CP14, RBM15B, AC097637.3,
GLYCTK, ENSG00000240156, HMGB1P36, ENSG00000242741, ENSG00000239445, CD200R1P1, GRAMD1C, NR1I2, ENSG00000290241, CDV3, GYG1, AC104640.1, LINC00578, FXR1, RPSAP31, ENSG00000283765, FAM131A, ENSG00000234548, SNORA63B, ENSG00000231770, ABCA11P, FRYL, PDGFRA, ENSG00000250612, NAAA,
CFAP299, DMP1-AS1, ENSG00000286124, RPL21P49, AP1AR, LARP7, GTF2IP12, ENSG00000291203, TNIP3, AC092435.1, ENSG00000198948, SLC25A4, LOC105374625, MIR4279, RNU6-1079P, LOC124900957, BRIX1, AC114977.2, PELO-AS1, ENSG00000249149, ARHGEF28, CCNH, ENSG00000270177, SAR1B, WNT8A,
ENSG00000232174, PCDHB2, ENSG00000226040, RPL35AP17, ENSG00000239602, HMGXB3, TIGD6, ENSG00000286331, TNIP1, HAVCR1, FBLL1, BRCC3P1, PRR7, ENSG00000246334, TBC1D9B, ENSG00000203498, TFAP2A, AL139807.1, JARID2, ENSG00000226314, ENSG00000289637, SNORD48, AGPAT1, BLTP3A, ENSG00000272374,
STK38, FRS3, VEGFA, ENSG00000231881, SLC25A27, FAM135A, CNR1, ENSG00000224944, SLC16A10, TSPYL4, RPL21P64, LINC01013, LUADT1, ENSG00000219487, RNU6-300P, RNU6-1247P, AGPAT4, RPS6KA2, ENSG00000227508, CHLSN, C1GALT1, CBX3, HNRNPA2B1, ENSG00000253552, GPR141,
ENSG00000290149, AC010132.4, SEPTIN7P2, ABCA13, PSPH, ENSG00000224669, ENSG00000239985, CCT6A3P, RN7SL265P, ENSG00000275834, ASNS, PILRA, AC005072.1, ENSG00000287011, HILPDA, HILPDA-AS1, ENSG00000273184, TMEM140, RPS3AP28, RNY3, ENSG00000217825, VIPR2, LOC105379224, AC114550.2, AC114550.3,
FAM167A, LINC03023, LINC02209, RNU6-663P, AC069120.1, AC067817.2, MRPL15, SDR16C6P, ENSG00000253383, AC087627.1, CRISPLD1, LRRCC1, MATN2, YWHAZ, KANK1, SMU1, SUGT1P1, MYORG, PIP5K1B, ANXA1, CEP78, ENSG00000289440, SPIN1, LOC124902204, AL162585.1,
LINC02957, ZNF510, MRPL50, HSDL2, TRAF1, ENG, GOLGA2, SWI5, AL391056.2, FAM78A, NOTCH1, ENSG00000270259, ENSG00000276897, ENSG00000282933, RBMX, ENSG00000260081, CCNQ, MPP1, ACOT7, VAMP3, HP1BP3, ENSG00000285752, ELOA-AS1, MYOM3, ENSG00000230703,
SRRM1, ENSG00000289291, ZMYM4-AS1, SF3A3, NT5C1A, KDM4A, ENSG00000284989, MIR6079, BTBD19, STIL, C8B, PATJ, JAK1, ENSG00000288804, LOC124900434, LINC01758, ZRANB2-DT, LINC02788, AKNAD1, TAF13, AMPD2, CD53, DDX20, LOC101928718, LRIG2
